negative regulation of T cell cytokine production (GO:0002725)
Mus musculus, miEAA, GO Annotations indirect mature

microRNAs (16):
- mmu-miR-122-5p
- mmu-miR-125a-5p
- mmu-miR-125b-5p
- mmu-miR-129-5p
- mmu-miR-149-5p
- mmu-miR-15a-5p
- mmu-miR-210-3p
- mmu-miR-21a-5p
- mmu-miR-297a-5p
- mmu-miR-297b-5p
- mmu-miR-297c-5p
- mmu-miR-3065-5p
- mmu-miR-669h-3p
- mmu-miR-669k-3p
- mmu-miR-675-3p
- mmu-miR-877-3p
